Organism: Homo sapiens
Source: miEAA, miRBase Seed family mature

microRNAs (1):
hsa-miR-410-3p

microRNA set: AUAUAAC
